# PAR polarity complex

Organism: Gallus gallus
Source: Gene Ontology annotations
Aspect: cellular component
Evidence codes: IEA electronic annotation

A protein kinase complex that is required for the establishment of a cell polarity axis during the cell division cycle. Binds directly to activated CDC42 GTPase and is required for orchestrating a cellular gradient of CDC42. In S. cerevisiae components are: BEM1, CDC24 and CLA4; from worms to vertebrates it contains a PAR6 protein, PAR3 protein and an atypical PKC.

Genes annotated directly (2):
- PARD6A (par-6 partitioning defective 6 homolog alpha (C. elegans)): part of, IEA
- PRKCI (protein kinase C iota): part of, IEA

Identifier: GO:0120157
Synonyms: apical polarity complex
Parent terms: is a serine/threonine protein kinase complex
